Organism: Gallus gallus
Source: Gene Ontology annotations
Aspect: molecular function
Evidence codes: IEA electronic annotation

Genes annotated directly (1):
- ALDH18A1 (aldehyde dehydrogenase 18 family member A1): enables, IEA

GO term: glutamate-5-semialdehyde dehydrogenase (NADP+) activity
Catalysis of the reaction: L-glutamate 5-semialdehyde + NADP+ + phosphate = L-glutamyl 5-phosphate + H+ + NADPH.
Identifier: GO:0004350
Synonyms: glutamate-phosphate reductase activity; glutamylphosphate reductase activity
Parent terms: is a oxidoreductase activity, acting on the aldehyde or oxo group of donors, NAD or NADP as acceptor
